# Hepatoma, Morris

Organism: Homo sapiens
Source: DisGeNET, all sources
Class: Neoplastic Process; Experimental Model of Disease

Score 0.3 or more (110):
TP53 MAPK1 TNF AFP ALAS2 APOA4 APOC2 FAS ATP7A ATP7B BAK1 CCND1 BCL2 BCL2L1 CD63 CDH1 SLC31A1 CP CTNNB1 CYP1A2 CYP2E1 ENO2 F12 FOXM1 GJB1
GLUL GRP GSTP1 HGF HRAS IL6 JAK2 KDR KRAS MET MFGE8 CXCL9 MMP2 MYC PRDX1 PML PPAT MAPK3 RB1 CCL20 SOX4 SPP1 SQLE STAT3 TEK
TGFA TGFB1 TK1 IKBKG SOCS1 TNFRSF10B TSC22D1 RGN NR1I3 RRAS2 CCNDBP1 BBC3 MPEG1 H19 MIRLET7B MIRLET7D MIRLET7E MIRLET7I MIR10A MIR125A MIR145 MIR18A MIR181C MIR183 MIR186
MIR195 MIR200B MIR206 MIR212 MIR221 MIR26B MIR301A MIR30A MIR30B MIR30D MIR30E MIR34A MIR98 MIR99B MIR324 MIR331 MIR335 MIR338 MIR339 MIR340 MIR196B MIR383 MIR429 MIR409 MIR181D
MIR505 MIR483 MIR539 MIR598 MIR92B MIR652 MIR671 MIR300 MIR708 MIR760

Score 0.1 to 0.3 (7):
- CA3 (carbonic anhydrase 3)
- CYP2A7 (cytochrome P450 family 2 subfamily A member 7)
- CYP2C8 (cytochrome P450 family 2 subfamily C member 8)
- CYP2F1 (cytochrome P450 family 2 subfamily F member 1)
- CYP3A5 (cytochrome P450 family 3 subfamily A member 5)
- MIR26A1 (microRNA 26a-1)
- MIR371A (microRNA 371a)

Score below 0.1, mostly text-mined (7):
EPHB2, F3, SLC6A2, TGFB2, NR2E1, PAX8, OCM

UMLS: C0019207
